# pact

Organism: Homo sapiens
Source: Harmonizome dataset GeneRIF Biological Term Annotations
Set type: biological term
Association: gene-biological term associations from literature-supported statements describing functions of genes
Measurement: association by literature curation

Genes (16):
DICER1, TARBP1, CCND1, PRKRA, RIGI, IFNB1, IFIH1, RBBP6, ORC1, DGCR8, EIF2S1, EIF2AK2, AGO1, AKT1, TARBP2, AGO2
